clathrin-coated endocytic vesicle
Homo sapiens, Harmonizome dataset GO Cellular Component Annotations 2023

A clathrin-coated, membrane-bounded intracellular vesicle formed by invagination of the plasma membrane around an extracellular substance. (Gene Ontology, GO_0045334)

Link: http://amigo.geneontology.org/amigo/term/GO:0045334
Set type: cellular component
Association: gene-cellular component associations from curated gene annotations
Measurement: association by literature curation

Genes (86):
- ADRB2 (adrenoceptor beta 2)
- AP2A1 (adaptor related protein complex 2 subunit alpha 1)
- AP2A2 (adaptor related protein complex 2 subunit alpha 2)
- AP2B1 (adaptor related protein complex 2 subunit beta 1)
- AP2M1 (adaptor related protein complex 2 subunit mu 1)
- AP2S1 (adaptor related protein complex 2 subunit sigma 1)
- APOB (apolipoprotein B)
- APOE (apolipoprotein E)
- AREG (amphiregulin)
- AVP (arginine vasopressin)
- AVPR2 (arginine vasopressin receptor 2)
- BTC (betacellulin)
- CD207 (CD207 molecule)
- CD3D (CD3 delta subunit of T-cell receptor complex)
- CD3G (CD3 gamma subunit of T-cell receptor complex)
- CD4 (CD4 molecule)
- CD74 (CD74 molecule)
- CD9 (CD9 molecule)
- CEMIP (cell migration inducing hyaluronidase 1)
- CFTR (CF transmembrane conductance regulator)
- CHRM2 (cholinergic receptor muscarinic 2)
- CLTA (clathrin light chain A)
- CLTB (clathrin light chain B)
- CLTC (clathrin heavy chain)
- CLTCL1 (clathrin heavy chain like 1)
- CTLA4 (cytotoxic T-lymphocyte associated protein 4)
- DVL2 (dishevelled segment polarity protein 2)
- EGF (epidermal growth factor)
- EGFR (epidermal growth factor receptor)
- EPGN (epithelial mitogen)
- EREG (epiregulin)
- F3 (coagulation factor III, tissue factor)
- FCGR1A (Fc gamma receptor Ia)
- FCGR1BP (Fc gamma receptor Ib, pseudogene)
- FZD2 (frizzled class receptor 2)
- FZD4 (frizzled class receptor 4)
- FZD5 (frizzled class receptor 5)
- GNAO1 (G protein subunit alpha o1)
- HBEGF (heparin binding EGF like growth factor)
- HLA-DPA1 (major histocompatibility complex, class II, DP alpha 1)
- HLA-DQA1 (major histocompatibility complex, class II, DQ alpha 1)
- HLA-DQA2 (major histocompatibility complex, class II, DQ alpha 2)
- HLA-DQB2 (major histocompatibility complex, class II, DQ beta 2)
- HLA-DRA (major histocompatibility complex, class II, DR alpha)
- HLA-DRB1 (major histocompatibility complex, class II, DR beta 1)
- HLA-DRB3 (major histocompatibility complex, class II, DR beta 3)
- HLA-DRB4 (major histocompatibility complex, class II, DR beta 4)
- HLA-DRB5 (major histocompatibility complex, class II, DR beta 5)
- IGF2R (insulin like growth factor 2 receptor)
- IL7R (interleukin 7 receptor)
- KIAA0319 (KIAA0319)
- LDLR (low density lipoprotein receptor)
- LDLRAP1 (low density lipoprotein receptor adaptor protein 1)
- LMBRD1 (LMBR1 domain containing 1)
- LRP2 (LDL receptor related protein 2)
- M6PR (mannose-6-phosphate receptor, cation dependent)
- MYO1E (myosin IE)
- MYO6 (myosin VI)
- OCRL (OCRL inositol polyphosphate-5-phosphatase)
- PICALM (phosphatidylinositol binding clathrin assembly protein)
- RAB35 (RAB35, member RAS oncogene family)
- RAB5A (RAB5A, member RAS oncogene family)
- ROR2 (ROR family WNT receptor 2)
- SCARB2 (scavenger receptor class B member 2)
- SFTA3 (surfactant associated 3)
- SFTPA1 (surfactant protein A1)
- SFTPA2 (surfactant protein A2)
- SFTPB (surfactant protein B)
- SFTPC (surfactant protein C)
- SFTPD (surfactant protein D)
- SH3GL2 (SH3 domain containing GRB2 like 2, endophilin A1)
- SLC18A3 (solute carrier family 18 member A3)
- SLC2A8 (solute carrier family 2 member 8)
- SYT1 (synaptotagmin 1)
- SYT2 (synaptotagmin 2)
- SYT9 (synaptotagmin 9)
- TFRC (transferrin receptor)
- TGFA (transforming growth factor alpha)
- TGOLN2 (trans-golgi network protein 2)
- TYRP1 (tyrosinase related protein 1)
- VAMP2 (vesicle associated membrane protein 2)
- VAMP3 (vesicle associated membrane protein 3)
- VAMP4 (vesicle associated membrane protein 4)
- VAMP7 (vesicle associated membrane protein 7)
- VAMP8 (vesicle associated membrane protein 8)
- WNT5A (Wnt family member 5A)
